Organism: Homo sapiens
Source: Harmonizome dataset DisGeNET Gene-Disease Associations
Set type: disease
Association: gene-disease associations curated from genetic association studies
Measurement: genetic association by data aggregation from genome-wide association and other genetic association studies

Genes (195):
S100B, TCF3, TNFRSF11B, ANGPT2, TGFB1, ROBO4, ITGA5, RBP3, HCLS1, VWF, CXCR2, SRSF6, PLXDC1, NUCB2, ITIH2, REN, CNTF, PON2, TNFRSF11A, ANGPTL8, HYOU1, IL1B, FST, ANGPTL4, GFRA1,
ITGAV, LAMA1, IL18, KRT1, PLA2G7, PRPH, APLN, IL17D, MMP2, PGF, IL13, ERBB3, ATP1A3, TNC, KDR, FLT1, RUNX1, AOC3, NFKB1, RELA, PIWIL4, PSMD4, POLA1, CXCL1, MMP14,
CCN2, STK38, CUX1, MALRD1, TNFRSF1B, GDNF, F10, SERPINE1, SPARC, IL4, HMOX1, LEF1, APOA2, SNAP47, GH1, TIMP2, ICAM1, MMP9, CTNNB1, ACE, ADRB3, TMSB4X, MYDGF, NOX4, EPO,
TRD, CAPN5, MAPK3, LTA, IGFBP3, CD200, SRSF5, WNK1, PSIP1, EDN1, C9, C1QTNF12, TMEM217, ANGPTL3, CFD, BSG, PLAT, CD274, KHSRP, ANXA5, HPSE, IL11, SELP, CXCL8, CCL21,
BCOR, CASP1, AGT, ARSF, MMRN1, THBS1, ACHE, ENO2, CP, DPEP1, FN1, PTPRC, PPM1D, CTSH, ATP6AP2, LRG1, ADIPOQ, LEP, NRG1, TGFB2, IL27, IL10, SST, IL11RA, PLXNA2,
SRSF1, SIRT1, RETN, ATF2, SORD, ATF4, IGF1, AGER, IFNG, VSIR, IL6, POSTN, MFRP, TNFSF15, PECAM1, PEBP1, VEGFA, TNFSF11, GFRA2, CXCL10, ANPEP, GFAP, SPP1, BDNF, IL26,
NELFE, HMGB1, TNF, HSPA5, SYT1, MEFV, HGF, CCN1, CCL15, S100A9, GORASP1, ALB, APOE, HEMGN, TNFRSF12A, SIGLEC7, ADM, HP, LGALS1, LOX, CCL2, NLRP3, SP1, PCSK2, IL17A,
C1QTNF5, VASH2, PTN, SOD2, FGFR1, FGF2, CCL3, TCF7L2, TIMP1, NGF, TIMP3, HSPG2, NOS3, MIF, MMP8, FPR2, IL2RB, CD163, PPARG, PML

Set: Pigmentary Disorder
Link: https://www.disgenet.org/browser/0/1/0/C1845050
